pachygyria
Homo sapiens, Harmonizome dataset HPO Gene-Disease Associations

A congenital abnormality of the cerebral hemisphere chacterized by unusually thick gyrations (convolutions) of the cerebral cortex. (Human Phenotype Ontology, HP_0001302)

Link: http://compbio.charite.de/hpoweb/showterm?id=HP:0001302
Set type: phenotype
Association: gene-phenotype associations by mapping disease genes to disease phenotypes
Measurement: association by data aggregation

Genes (38):
- LARGE1 (LARGE xylosyl- and glucuronyltransferase 1)
- MLYCD (malonyl-CoA decarboxylase)
- KIF2A (kinesin family member 2A)
- ETFB (electron transfer flavoprotein subunit beta)
- ARHGAP31 (Rho GTPase activating protein 31)
- POMGNT1 (protein O-linked mannose N-acetylglucosaminyltransferase 1 (beta 1,2-))
- FKRP (fukutin related protein)
- ARX (aristaless related homeobox)
- OCLN (occludin)
- NDE1 (nudE neurodevelopment protein 1)
- KIFBP (kinesin family binding protein)
- WDR62 (WD repeat domain 62)
- TUBA1A (tubulin alpha 1a)
- FKTN (fukutin)
- ETFDH (electron transfer flavoprotein dehydrogenase)
- PAFAH1B1 (platelet activating factor acetylhydrolase 1b regulatory subunit 1)
- POMT2 (protein O-mannosyltransferase 2)
- NEK1 (NIMA related kinase 1)
- RMND1 (required for meiotic nuclear division 1 homolog)
- PIK3R2 (phosphoinositide-3-kinase regulatory subunit 2)
- SNAP29 (synaptosome associated protein 29)
- ATP6V0A2 (ATPase H+ transporting V0 subunit a2)
- CRPPA (CDP-L-ribitol pyrophosphorylase A)
- ETFA (electron transfer flavoprotein subunit alpha)
- RNU4ATAC (RNA, U4atac small nuclear)
- TUBB2B (tubulin beta 2B class IIb)
- DCHS1 (dachsous cadherin-related 1)
- POMT1 (protein O-mannosyltransferase 1)
- FIG4 (FIG4 phosphoinositide 5-phosphatase)
- ATR (ATR checkpoint kinase)
- PEX10 (peroxisomal biogenesis factor 10)
- VLDLR (very low density lipoprotein receptor)
- ACTB (actin beta)
- DCX (doublecortin)
- NSDHL (NAD(P) dependent 3-beta-hydroxysteroid dehydrogenase NSDHL)
- DYNC1H1 (dynein cytoplasmic 1 heavy chain 1)
- FOXG1 (forkhead box G1)
- CCBE1 (collagen and calcium binding EGF domains 1)
